Organism: Homo sapiens
Source: DGIdb

Targets (5):
- JAK1 (Janus kinase 1): inhibitor; ChEMBL, GuideToPharmacology
- PTK2B (protein tyrosine kinase 2 beta): TTD
- TYK2 (tyrosine kinase 2): inhibitor; ChEMBL, GuideToPharmacology
- JAK3 (Janus kinase 3): inhibitor; ChEMBL, GuideToPharmacology
- JAK2 (Janus kinase 2): inhibitor; ChEMBL, GuideToPharmacology

Compound: IZENCITINIB
